microRNA set: Mapkbp1
Species: Mus musculus
Database: miEAA, miRTarBase mature

microRNAs (7):
mmu-miR-466d-5p, mmu-miR-466k, mmu-miR-466l-5p, mmu-miR-466n-5p, mmu-miR-669n, mmu-miR-592-5p, mmu-miR-466i-5p
